# PRPF4B (pre-mRNA processing factor kinase PRP4K)

Organism: Homo sapiens
Source: KEA3, STRING.bind library
Content: physical partners from STRING

Interacting proteins (24):
A1BG-AS1, CSNK2A1, CSNK2A2, CSNK2A3, CSNK2B, DDX23, EFTUD2, MAPK12, MTREX, NUDT21, PNN, PRPF31, PRPF4, PRPF6, PRPF8, SART1, SNRNP200, SNRNP40, SNRPB, SNRPF, SRPK2, SRPK3, SRRM2, USP39
